X (part 2 of 2)
Homo sapiens, Harmonizome dataset Allen Brain Atlas Adult Human Brain Tissue Gene Expression Profiles

Set type: tissue
Association: gene-tissue associations by differential expression of gene across tissues
Measurement: gene expression by microarray

High expression, continued:
KRTAP10-1, SQSTM1, PAXIP1-DT, HACL1, C1orf56, BGLAP, SNAPC1, USH1G, HADHA, MTFP1, COMMD10, SP9, CTSL3P, REPIN1, RPL7A, NR2F2-AS1, SRSF10, H2BC18, TTC31, CBLN1, LINC00115, TBCK, AKR7A2P1, VPS45, CCDC28B,
IRS1, RSBN1L, SASS6, MBIP, ZNF740, SEMA3G, TARDBP, TRA2B, SF3B1, KBTBD3, ZNF738, TIFA, TCEANC, TSPAN11, POGLUT2, NAB1, QARS, SMDT1, CBS, RPS27A, RIMS1, SRSF7, AIMP2, BEND3P3, HIBADH,
MRPL36, SNAPC5, ZNF250, SBK1, BTN2A2, LEAP2, RRAGD, PRO2012, LCP1, KLHL18, SPACA6, PVALB, KRT33B, SLC25A38, ZNF529, TMSB15B, ZFAND4, TENT4B, SNW1, FABP4, CEP192, PRRC2C, ASCC1, CDKN2AIP, PMF1,
THAP7, PNISR, YAE1, LINC00623, KHDC1, NOP53, CD2AP, NEUROG2, KLHL34, CCDC186, DPM3, MSR1, ABCA10, PHC1, PPARGC1B, LOC100132705, PPP1R14C, RBM26, SULT1A2, TAS2R13, RTRAF, CDK8, RAB33B, ABHD18, RAPGEF6

Low expression (1661):
SLC43A1, LINC00260, PDE4B, SLC7A5, COBL, UBE2R2, KCNK2, ATP2B4, EGR1, PLPPR1, RASA3, EEIG1, TOX2, SESN3, MGC16025, GVINP1, SPPL3, PCYT1B, CDH11, POU3F1, SAPCD2, SLC25A48, MAP4K4, DOCK4, ZNF710,
DENND1A, PNLDC1, CENPO, MMD2, TRPV3, NR2F2, RXRA, IGSF11, TLL2, TBL1X, UBALD2, GALR1, ARHGDIA, FOXO1, IRS2, HDAC4, PDZRN4, DUSP7, C16orf46, LOC440934, BASP1, TCF7L2, ITCH, CDK6, LDOC1,
OLIG1, C1orf53, CDC42BPB, NFASC, LOC100289350, LOC100240735, LOC100289058, HMOX1, PTPN23, DSCAM, E2F1, NAV1, KLF3, KHSRP, LRRC8E, SLC38A3, ANKRD55, AFAP1L2, KLRC4, ANKRD30BL, KRT6C, ZFHX4-AS1, OR3A2, PRKD1, KRT86,
PCDH17, IER5L, EHD2, TMEM131, ZCCHC24, GRID1, ADRA2C, NLGN3, TAFA4, ARAP2, WBP11, AGPAT1, KCNIP1, OSBPL10, UBQLNL, KPNA3, NR0B1, GNA12, LRP4, FGD5, UBE2L3, ARHGAP1, REXO1, FLNC, SLC1A2,
CNKSR3, GLUL, ZNF469, L3MBTL1, ADGRD1, AGPAT4, ERCC2, FIGN, CINP, LDB3, DLX5, LCNL1, PPP6R1, LOC145837, ZFP69B, H2AX, SLITRK2, ZFAND3, VWA2, ROBO2, GALNT2, ASAP1, HTR1D, BICC1, ABCA1,
F11R, GPR17, PAX1, ERBB4, INPPL1, LRRC8D, ZFYVE1, PABIR2, PPP2R2C, ASAP1-IT1, KLRC2, PAM, CTTNBP2NL, LORICRIN, MTURN, CLIP2, KRT17P5, ZC3HAV1L, PHLDA1, ERF, ZSWIM4, SLC38A8, TNIK, SLC17A8, TRPM6,
LIMD2, CPNE2, OLIG2, KLHL25, TBL1Y, AP2B1, DACH2, CSF2RA, TPRXL, TSPYL5, TEK, TTC28, AQP4-AS1, DMBT1, NEU4, SPTBN1, APOL6, PLPPR3, CDH8, PTPRF, CHMP4B, LINC00320, ITPK1, MARCHF4, LGI4,
TMEM132C, TMEM273, UBAP2L, PEAK1, MACIR, SCD5, POPDC3, CFTR, CABYR, LIN28B, CLIP3, NOVA2, RAB40B, SNX9, TECPR2, PAQR8, MAGED4B, SUDS3, LOC100129781, NOX4, ERMAP, MX2, CDH2, LPAL2, KYAT3,
MAFF, SLITRK1, PSD4, PRKCA, KPNB1, DYNC1LI2, OC90, NCKAP5, ARHGAP30, FBXL7, GPR137B, LINC01102, VSTM1, HEPACAM, CTTNBP2, ELL2, RASAL1, ASCL1, ABR, SLC39A11, CAT, CD38, ASB5, RGMA, CAPN13,
CCDC77, NRCAM, GRIK4, NPHS1, IGFBP4, SCARA3, TMSB4Y, TMEM31, SLC12A6, GPM6B, IMPG1, FAM171A1, SHKBP1, CORO6, LIMS3, EPCAM, SLC25A18, RHOB, LPA, GPR88, LINC01554, KIAA1217, PREX1, GABRE, ARHGAP35,
TM9SF4, ADAMTS1, ITGA9, TNC, OPHN1, LRIG1, ZEB2, RLBP1, FRAS1, NEDD9, PCDH15, IGSF1, MINK1, SREBF1, ATL1, FNDC3B, SLCO3A1, SMAD2, CENPE, ANKRD18DP, TSR1, MSANTD1, TCP11L1, CTNND2, SIGLEC11,
GJB2, HIP1, THBS4, ZNF883, SLC9A9, CRH, NUMBL, P2RY6, FYN, C1QL1, GAB2, OTX1, BIRC3, MCTP2, ARNT2, KCTD16, SHROOM2, BRINP3, FOXK2, FKBP11, L3MBTL4, AKIRIN2, ANGPTL4, BASP1-AS1, NRARP,
CDH4, KCTD20, LRRC2, SDC3, COL20A1, AFAP1, PHLPP1, CRHBP, GNAO1, HIGD2B, LOC729722, CCN3, ADGRB1, PRR18, SOX13, FECH, ZSCAN5A, PHF13, RHPN1-AS1, DCX, GJD4, CASP7, MED28, ANKRD13C-DT, SCG3,
YBX2, PLEC, PPP1R16B, CCDC150, SCARB1, CXADRP3, TGFB1, HTR4, ARHGAP6, VAC14, PIK3C2B, ADD1, DUSP22, ALDH6A1, FGF13, GARIN1A, SIGLEC10, SENP5, PCLAF, CASKIN2, MGC12916, ZNF213, BRMS1, MED15, HOXD3,
C6orf89, ADAMTS3, SPRR2G, SH3RF3, DOCK1, UTP25, EPN2, SLC2A4, RBP4, APBB2, CHEK1, GRPR, CACNA2D4, KDM1B, RUBCN, CHMP1A, C3orf52, TOX3, RNF10, HENMT1, SUN3, RECQL5, KIF26A, KSR1, TAPT1-AS1,
SNAI3-AS1, NDRG1, FERMT1, PLAAT2, ACY3, SOX5, PI16, MTA3, ZNF471, MAOB, APOBEC3F, DLX6, TACC1, KLRC1, ATAD2, LIMD1, MYOZ2, RAB30, TBC1D13, OR6C2, PRKAG2, PREX2, LRRC4B, DLGAP4, SAMD5,
FAT4, PLXND1, WDR44, FTH1P20, DIPK1C, OAS3, ADGRL2, RAP2B, LHX2, PGAP2, PLPPR4, C6orf62, BATF2, KNDC1, PLIN1, DUSP6, DHX37, STK32C, DNAJC5, RAB5C, ATF5, KPLCE, FGFR3, FETUB, KLF5,
CDT1, APOC2, TBC1D14, GRIP2, GPAM, TMEM229A, DPYSL5, GTPBP3, DOCK10, PIEZO2, ARRDC2, TBC1D28, TM7SF2, KCNIP3, ABLIM2, TNFAIP6, ZNF71, SARDH, CACNA1E, ALG13, DMRT2, RENBP, SLC7A3, PDE6H, CMIP,
SALL1, CEBPA-DT, IL4I1, SPRED1, CD22, SOX2, CST2, KCNJ10, LETM1, GM2A, RFTN2, SHC4, PTPN5, LINC01551, TSHZ2, PXMP4, AIRE, PAPSS1, WNT10A, MAL, PDGFRA, SNX22, PLXNB3, PRICKLE4, LOC729683,
PPP2R5C, PML, WNT5B, CD27-AS1, BTNL8, TP53I13, CXCL2, TAF4B, STUM, STBD1, MRPL42P5, FKBP10, LOC150519, ENAH, ADGRF5P1, GDA, ATP11A, STAT6, PDGFC, BMP2, OTUD6B, PLXNB1, S100A1, INF2, KNCN,
PEDS1, CNTNAP1, INSYN2B, ANP32B, NEK7, FGD3, MGC16275, BCL2, PIK3CD, PID1, RHCE, RNASEH1, TMEM53, RELB, ANO3, FES, GPC6, RAB3IL1, DCLK2, CHP2, SOX10, CRYGA, PTGIS, C1RL, CNOT12,
GALNT6, BRD4, DRP2, NPAS3, CCNI2, PPDPF, CLASP1, SMIM10L2B, HCFC1, CLCN6, STX17, TPPP, PRKCSH, TRIM14, RAPGEF5, APLF, RTKN, DNAAF9, HMGB1P1, RBM19, ZRANB3, ACTB, NIPA1, HTR3B, OR7E36P,
SCN7A, ZMAT4, MEAK7, EFHD1, RAB11B, SLC37A2, TTC39C, NECAB2, POU3F2, PTGDS, DPYSL4, SGCD, LYRM9, ACVR1C, PTGS1, MCHR1, ADGRG1, SERPINE2, KRTAP22-1, SASH1, FTH1, NAT16, NTSR1, CSAG1, FOXO4,
ATXN10, PTPRG, FZD5, MATN1-AS1, LMO1, NR2E1, TMED8, BMP8B, TXLNB, PGAP6, PRRG1, OAF, ATP8A1, GMIP, MMP17, POC1A, ADGRG6, FTCD, CCDC158, MN1, CSPG4, REP15, C4orf36, CCDC159, GCNT4,
LINC00545, ASB2, OMG, RUNX2, NR4A1, LOC646719, OLFML2B, PCDH20, TBC1D26, PEDS1-UBE2V1, PYDC2, OR7E5P, RRBP1, COL12A1, GRAMD1C, TRIM51G, PRTN3, DYNC1I2, DAAM2, PTGFRN, CHMP3, ARL8A, GPR149, STK24, TLN2,
ASAP3, DIO2, ERICH4, DEPDC7, ANKRD24, CCL28, CELF2, CRYBB1, BMP8A, RAC2, USP5, GPSM2, PSRC1, LRP2, LIMCH1, FREM2, WNT7B, ZZZ3, GRIK3, TMCC3, C4orf50, NOG, ENTREP3, IRAG1, GGN,
WASL, RAPGEF3, GLDN, BTBD9, TTYH1, HMGB3, VSTM4, SIRPG, MATN4, OLFM4, PIP4K2B, TMEM44, NTNG2, PCOLCE2, ASPA, CACUL1, SUSD5, CPNE5, IGF2BP3, FDFT1, RHOBTB3, PLD1, LGALS8, CIT, SPOCK3,
AMOTL1, HYCC1, TTLL10, CMTM8, CRB2, KLHL35, POU6F2, FMO5, CCL17, SLC10A4, TRABD2A, ANGEL1, PRB2, HMGCS1, EGFL6, FOXL2, GNAI2, VSTM2L, PTPN13, NETO1, ALOX12P2, SLC9A2, MACC1, PTDSS1, HMX1,
ANKRD7, RAD51D, SERPINB8, C1QL3, FANCL, S100A13, CACNB1, PTPRE, PLPPR5, SLC25A51, CASP10, WNT6, DRD3, SERINC5, KCNS2, S100A14, PTGFR, KIFC3, ANAPC1, RAP2C, PIK3AP1, AR, RHCG, PRKG2, BEND4,
PLXNA4, NR2F1, SEMA5B, YJEFN3, CPEB2, UXS1, IL1RAPL1, PPP1R3G, MAST3, SYNJ2, WDR48, AVPR1A, LYPD8, SCAF1, LARP1, LOC400590, GLG1, SCD, LTBP4, SHISA7, IGF1R, SYMPK, MGAT4C, SLC2A9, ZSCAN2,
MAPK1, PDE6B, SPATA24, COL9A2, PCDH1, LMO3, DPYS, RP9P, HDAC11, PDYN, LINC00839, EDNRA, MND1, MIER2, MOV10, TBC1D22A, NF1, ARC, DCC, ADA, CPNE4, TULP4, KLRC3, C21orf91, IL18R1,
AGTPBP1, AKAP5, KRT1, NAALAD2, F13A1, CCBE1, PIANP, DGKB, TCF3, TMEM119, RIN2, DENND6B, KNOP1, CCN5, LY86-AS1, NCAN, ATP1A2, MAPK8IP1, XYLT1, SACK1D, PSAT1, PIK3CG, SFXN5, KDM5D, AKNA,
GNAQ, EDIL3, GNPDA1, PLEKHG3, EPHB2, DAXX, HERC6, HMGB4, CALCR, NSUN4, LAMA1, TOM1L2, LHPP, NTF4, SOX2-OT, PCOTH, KPNA1, EGFR, HHIP, OR10W1, BARD1, SPC25, MAFK, MIR663AHG, CDH19,
TMOD2, RMI2, CLMB, XPR1, LHX6, MLEC, MVB12B, GABRA5, TRPS1, MAP3K11, TBC1D22A-AS1, CDH12, JAKMIP1, ZMYM2, OR8U9, NLN, HTRA1, CACNG1, HRH1, CST5, C10orf90, SELPLG, ST8SIA4, NPNT, KCNA6,
SP110, HSPB3, LINC00552, RTP5, ETV6, BLID, COQ2, HUWE1, KLHL6, DOCK11, SHTN1, NOTCH2, LINC03122, FAM219A, CXCL14, CHST3, CRACR2A, C1orf198, BRAP, BORCS5, ATP2C2, CXCL1, CTNND1, NMB, NKX2-2,
GPR179, ADI1, CDC42SE2, GARIN1B, PHGDH, STYK1, GSTT2, PNOC, TBC1D10A, TMEM8B, CNDP2, ARHGEF4, CELSR2, USP14, TET2, EGLN3, SIN3B, CLCA4, TRIM15, MSL1, CTSV, HOXB6, KIAA1671, PARP14, CHODL,
SOX21, FAP, TMC6, DPYD, TMEM132E, RXRG, TOX, PRKCI, FAT3, FGFR1OP2, TTL, MRC1, FAM161B, H1-9P, KIF13B, SLC67A1, IGFL2, ALDH4A1, C8orf48, ARMCX2, FAM24A, DPP10, RIGI, MNT, AGPAT3,
PWWP3B, FGF1, TGFB2, COL11A1, CDH9, JAG1, ELF4, ONECUT3, CSRNP3, ARHGEF10, CTXN1, PALLD, CCNYL1, LPAR1, SLC12A8, GNB4, CHEK2P2, SLC25A51P1, NMI, SLC29A3, KCNB1, ALDH7A1, MTSS2, CD68, BAALC,
SOX6, EYA1, HDLBP, TTYH2, ITSN2, HTR7, DAPK1, SMARCD1, HSDL2, PWWP2B, PMP22, ENTPD1, TENM3, FGD4, ST6GALNAC5, DUSP13B, ARHGAP23, KRT14, PRDM10-DT, CYB5R2, GLRA3, KCNH5, ZMAT2, PFDN6, NEK6,
PDGFD, MOGAT1, TTLL7, VAV2, USP12, RANGAP1, ARHGAP11B, NLRP3, LRRC55, PDE8A, RAB22A, FAXDC2, EXOC6B, PSMD13, PCDHB4, TMEM167B, DNAJC13, NLRP4, SQLE, COL25A1, RPTOR, USP11, C1QTNF9B, IPO11, IFNAR1,
LIPA, CNOT11, UBL4B, TNFSF13, MRPL49, LINC01565, GAL3ST4, SDHCP2, CFD, C10orf67, AQP9, UBE2H, ADARB2, SEMA4A, MPHOSPH8, TRIM58, MKRN3, LDB2, SLC17A6, DMWD, ARPC5, SH3GLB1, AASS, H1-1, KCNB2,
OAS1, THBS2, SLC6A1, PAX8, LOC100131532, STON2, PTCD2, ECE1, KLF2, GJB6, OPALIN, SNX1, ANKRD40, KIF1A, MGC2889, CRIM1, OVOL2, ATOSB, AKAP19, PDLIM7, CD248, CMTM5, NECAB1, CD109, DOCK6,
MT2A, PDZD2, SH3RF2, SELENBP1, SLC13A5, MBOAT7, HPSE2, DLX1, OR2M1P, ITPR2, LINC03042, ATP10A, CARM1, PRB1, SLC1A1, ANKRD65, PPP2R2B, HEATR1, LRFN5, SYN1, STXBP6, SHC3, ATAT1, TSC22D1, RASSF5,
PTPRD, EGF, GPRC5B, SH2D3A, DNAJC22, LIAT1, NOPCHAP1, OXGR1, THEMIS2, DLGAP2, NOTCH2NLA, PCSK5, RNF125, FAM186B, JUNB, SH3RF1, OR13C2, PNCK, SYNGAP1, HOXA5, DHCR24, RGS4, ZNF396, MKX, CEBPA,
ANKMY2, RAP2A, TAX1BP3, PRICKLE2, ADRA1D, WNK1, RGR, ALKBH6, RORB, ADAMTS19, RASL10A, WNT10B, PIK3R1, PTPRK, TWIST2, PTPRS, TPP1, GLI3, L3MBTL3, SCML4, IRAK1, RANBP3L, SECISBP2L, ANKRD30BP2, LY96,
CSPG5, KIF17, LOC254028, ARID5A, KCNF1, CPM, SSC4D, NLGN4Y, KCNJ2, PYGO2, GFM2, ADRB1, HDGFL1, FAM13C, ETNPPL, FTHL17, C12orf42, ANK2, TMEM131L, INSYN1, CNP, RLIM, SLCO1A2, SYT6, SHB,
RASGRF2, SIPA1, PCDH8, SMAD3, CPO, SH3TC2, LRRC75A, KIF19, GNG8, ARID1A, PRKACA, DDN, MFSD12, SLC10A1, PLXNA3, MRO, ABCA2, TBX3, WASF2, AREG, GBA1, NTN4, SLC30A10, RHBDL2, SMARCA4,
MAG, EXD2, DTL, ARSA, MYO1E, GRIN3A, DBF4B, CD226, VAT1, DPYSL2, CFL1, MBOAT2, CIMIP5, CACNA1C, STK32B, DPP3, CAPG, SMURF1, PRR15, FZR1, PTP4A1, BEX1, TEDC1, MAPRE2, DLL1,
RS1, BTG3, GPR37, TXNDC5, MYRF, DAPK2, ERBIN, WDR47, MYCNOS, SLC15A2, DHCR7, CNMD, TMEM171, PIP4K2A, PPP1R18, COL14A1, B3GNT7, RTP1, MAOA, TTTY15, BRINP2, MT1E, TRIP12, BCL11B, PTRH2,
ZNF592, CALML3, SH3PXD2A, OR7E24, FAM184B, RCSD1, AP1G1, ABHD12B, ABHD15, GRB10, PDGFRB, PITPNC1, LRRTM4, ISOC1, WHRN, GRM5, KIAA1755, POMGNT1, PCDH19, PBX1, NCAM1, WNT3, CRYBG3, OTOGL, MAPRE1,
HABP2, C2orf80, TRIM56, KCNE4, AP3B1, IL1RAPL2, POMZP3, FYCO1, LGALS9, VWA1, C2CD4C, CPNE7, UCMA, SYT11, OR7E156P, ABI3BP, CYP2B6, TRIM71, TEX47, HIF3A, TP53TG5, SGK2, PALM2AKAP2, DIPK1A, ACBD7,
RCOR2, SLC49A4, OR13C5, VPS39, VCPIP1, TMEM233, BCAS1, NPCDR1, NUTF2, WBP11P1, CHSY3, PLAC8, CD276, ELAVL2, EVI2A, SPANXB1, ANO2, CST3, GLUD1, RAB11FIP4, SLC25A21, CMKLR1, SEC14L5, LHFPL3, LINC00689,
AGTRAP, PCARE, LPCAT1, FIBIN, STARD13, NRP2, TNNI3, ZNF517, ACLY, FAM124A, TDO2, CRYGD, DMXL2, PRR34, HSD17B3, SSX2B, EIF2AK2, HIP1R, HS3ST5, LOC442113, ALDH1B1, ARFGEF2, TSC22D4, GDI1, PACC1,
SPEF1, RAB7B, POM121B, CEP20, LINC00319, KIAA1549, GRIN2D, EFCAB5, PLCB2, ITM2C, RTL8C, LOC100288929, HSF2BP, AMZ1, EPS15, E2F3, HMG20B, USP35, DNAJA4, HMMR, ACAN, CYLD, SLC6A9, SILC1, PAPLN,
CORO7, CSAG4, NCAM1-AS1, MFSD6, LGI3, FAF1, RHOU, CPD, KCNQ1DN, ADGRE5, TXLNG, RAB10, NUDT3, ZAR1, MAST4, CCDC85A, OSBPL8, LAMP2, P2RX5, MIR1915HG, CREB3L1, ISG20, TMEM196, GRIN1, GDF1,
MARK4, KIF21B, SCFD2, SOX8, CARTPT, PTGER4, TDRD10, MON1A, GPC4, STX4, LOC100129291, ESYT1, C1orf52, PEX26, LUZP2, NEURL1B, CHRM3, SCO1, ACTN2, BCAN, APP, SPATC1L, FAM157A, DLX2, SMARCAL1,
LINC01098, YWHAE, TMBIM1, ABCD1, PHF21B, OLFM2, C12orf76, DDI2, SH3BGRL2, YWHAB, DCTN1-AS1, CHRM2, SERPINI1, CYB5R5, SOX9-AS1, ZFHX4, CENPB, VAX1, LOC399815, ATRN, AIF1L, ACADL, ZFHX3, OR4P4, COLEC10,
TNS1, RPS26P11, WNT8A, PRKAR1B, OVCH1, IL13RA2, PPP2R5A, WDR7, CTIF, ABRAXAS2, TINCR, TRIM5, POPDC1, LASP1, CDH13, PTPRZ1, ANKRD33B, SMIM10L2A, PMP2, BHMT, WIPF1, F3, LOC100268168, EMX2, PLIN5,
UBE2G1, ATP6V0A4, CYRIA, NICOL1, ADCY2, SACS, SLC26A4, DENND3, BLOC1S3, LOC440792, ZDHHC24, C8orf34, LCP2, PADI4, RALA, PFDN2, PARD3, CCAR2, CABLES1, CRACDL, TP53, PNKP, DNAJC7, PFN3, ZSWIM6,
VASH2, SIK3, FABP3, MTHFD1, OPRD1, CMPK2, LOC100129361, CYRIB, ATG16L2, SEMA5A, MT1H, STX7, MID1IP1, FOLH1B, CFAP20DC, SPX, PPP1R3C, PKDCC, CDH6, BEX3, PABIR3, CPT1A, LILRA1, ZSCAN5B, BCAP29,
LARS2, VTI1A, PSTK, MAGI3, ATOH8, SLC35A2, RFFL, CTNNA2, BMP7, PAQR6, KCNQ3, PAX8-AS1, GPATCH4, IL36R, PAQR9, CDK18, PCDH7, VAMP3, EMILIN3, MIS18BP1, FTH1P14, GPR62, TOP1MT, S1PR5, LACC1,
PDCD6IP, LOC100130331, CLIC4, TTF2, HMGB3P6, ROBO1, PTPRH, DNAJC6, KCNH4, PDZRN3, ZMPSTE24, DDX60L, EPHB4, MOB3B, IKZF1, PIF1, TSEN15, THRB, DACT3, NEO1, SETD3, NCALD, STK40, SLC35D4, SDAD1,
MEAF6, PLA2G4F, CDC14A, NXT2, MOCS1, ATRNL1, FRYL, HYOU1, CPOX, UTS2, INGX, PRUNE2, AK5, LOC728819, ADAMTS7, SALL3, RAB6C, PRKACB, PAWR, LINC00471, ALK, LILRB1, RABEP1, GEN1, LRP5L,
CYTIP, MYBPC2, OR1K1, PHYHIPL, KLHL14, FAM204A, RYBP, NOL6, TLR7, NOCT, GATA2, EPB41L2, NDST1, CSF1R, PPP2R2A, PPP1R14A, FAM9B, SAP130, UHMK1, SYCE1L, ZNF503, SYTL5, SCARB2, DUSP18, C2CD4B,
LOC441601, SLC48A1, FADS3, KATNIP, MBNL3, SLC24A1, TATDN2, NUDT16, PTMA, USB1, HARBI1, FRMD4A, ZNF516, DYNLL1, PTGES3, UBR7, JCAD, MYADML2, RIOX2, CDC42EP2, MALL, NECTIN3, MYO10, APOC1, HAAO,
SNORC, GAB1, SGIP1, MPPED1, PHLDB3, NKX6-2, TSGA10IP, TYR, RIPOR1, FADS1, MBNL1, PDCD10, CCDC127, UBE4A, GXYLT2, DPEP2, TRIM59, GLUD2, CYP1B1-AS1, BZW1, SNX7, TAMALIN, CPPED1, SEMA3B, SORT1,
AGPAT4-IT1, LAIR2, CTRB2, PLEKHA7, MT1B, GIT1, SRD5A1, PLAAT3, SPMIP8, ASTN1, PDE8B
